PMC7957490 F1
Homo sapiens, Enrichr library PFOCR Pathways 2023

Study: PMC7957490
Set type: genes read from a pathway figure of a published paper
Resource: https://pfocr.wikipathways.org/

Genes (9):
- CCL12
- CCL2 (C-C motif chemokine ligand 2)
- CCL3 (C-C motif chemokine ligand 3)
- CCL5 (C-C motif chemokine ligand 5)
- CXCL1 (C-X-C motif chemokine ligand 1)
- CXCL12 (C-X-C motif chemokine ligand 12)
- CXCL2 (C-X-C motif chemokine ligand 2)
- MIF (macrophage migration inhibitory factor)
- MSC (musculin)
